Organism: Homo sapiens
Source: miEAA, miRTarBase mature

microRNAs (20):
- hsa-miR-3978
- hsa-miR-362-3p
- hsa-miR-342-3p
- hsa-let-7a-5p
- hsa-miR-3672
- hsa-miR-329-3p
- hsa-miR-3941
- hsa-miR-873-3p
- hsa-miR-377-3p
- hsa-miR-8485
- hsa-miR-26b-5p
- hsa-miR-603
- hsa-miR-3688-3p
- hsa-miR-4463
- hsa-miR-4789-3p
- hsa-miR-6864-3p
- hsa-miR-6861-5p
- hsa-miR-6770-5p
- hsa-miR-335-5p
- hsa-miR-503-3p

microRNA set: EGR3
